# Nephrotoxic Serum Nephritis

Organism: Homo sapiens
Source: Harmonizome dataset DisGeNET Gene-Disease Associations
Set type: disease
Association: gene-disease associations curated from genetic association studies
Measurement: genetic association by data aggregation from genome-wide association and other genetic association studies

Genes (17):
GDNF MAP3K5 PPARA IL17A GPI TRPC6 METTL8 REN ITFG1 TIPRL IKBKG TNF GLP1R KLF4 SYK KAT5 F2RL1

Link: https://www.disgenet.org/browser/0/1/0/C0948908
